Organism: Mus musculus
Source: Gene Ontology annotations
Aspect: biological process
Evidence codes: IEA electronic annotation; IMP mutant phenotype; ISO sequence orthology

Genes annotated directly (7):
- Pck1 (phosphoenolpyruvate carboxykinase 1, cytosolic): involved in, IEA; ISO
- Akt1 (Akt serine/threonine kinase 1): acts upstream of or within, ISO
- Ep300 (E1A binding protein p300): acts upstream of or within, ISO
- Sirt1 (sirtuin 1): acts upstream of or within, ISO
- Glud1 (glutamate dehydrogenase 1): involved in, IMP PMID:23663782
- Sirt4 (sirtuin 4): involved in, IMP PMID:23562301; IMP PMID:23663782
- Acacb (acetyl-Coenzyme A carboxylase beta): involved in, ISO; IEA

Further genes annotated to more specific terms (11):
- Idh1 (isocitrate dehydrogenase 1 (NADP+), soluble)
- Idh3g (isocitrate dehydrogenase 3 (NAD+), gamma)
- Cs (citrate synthase)
- Aco2 (aconitase 2, mitochondrial)
- Csl (citrate synthase like)
- 4933405O20Rik (RIKEN cDNA 4933405O20 gene)
- Acly (ATP citrate lyase)
- Aco1 (aconitase 1)
- Idh2 (isocitrate dehydrogenase 2 (NADP+), mitochondrial)
- Idh3a (isocitrate dehydrogenase 3 (NAD+) alpha)
- Idh3b (isocitrate dehydrogenase 3 (NAD+) beta)

GO term: tricarboxylic acid metabolic process
The chemical reactions and pathways involving dicarboxylic acids, any organic acid containing three carboxyl (COOH) groups or anions (COO-).
Identifier: GO:0072350
Synonyms: tricarboxylic acid metabolism
Parent terms: is a carboxylic acid metabolic process
Child terms with annotated genes: citrate metabolic process (5); isocitrate metabolic process (7)
